GO0031667 response to nutrient levels
Mus musculus, miEAA, miRWalk GO mature

microRNAs (1):
- mmu-miR-26a-5p
